Organism: Homo sapiens
Source: Rat Genome Database disease ontology annotations
Evidence codes: EXP inferred from experiment; IAGP association of genotype and phenotype; ISS sequence or structural similarity

Genes annotated directly (4):
- ACTG2 (actin gamma 2, smooth muscle): EXP from CTD PMID:24337657; IAGP from OMIM; IAGP from ClinVar PMID:23806086; 2 more
- CHRM3 (cholinergic receptor muscarinic 3): ISS from MouseDO
- LMOD1 (leiomodin 1): ISS from MouseDO
- MYLK (myosin light chain kinase): IAGP from ClinVar PMID:24033266

Further genes annotated to more specific terms (2):
- MYL9 (myosin light chain 9)
- MYH11 (myosin heavy chain 11)

Disease: megacystis-microcolon-intestinal hypoperistalsis syndrome
A syndrome that is characterized by marked dilatation of the bladder and microcolon and decreased intestinal peristalsis.
Identifier: DOID:0060610
Synonyms: Berdon syndrome; idiopathic intestinal pseudoobstruction; infantile visceral myopathy; megacystis-microcolon-intestinal hypoperistalsis syndrome, MMIH; megaduodenum and/or megacystis; MMIH
Parent terms: is a intestinal pseudo-obstruction; is a syndrome; is a Familial Visceral Myopathy; is a Multiple Abnormalities
Child terms with annotated genes: Megacystis-Microcolon-Intestinal Hypoperistalsis Syndrome 1 (1); Megacystis-Microcolon-Intestinal Hypoperistalsis Syndrome 5 (1); Megacystis-Microcolon-Intestinal Hypoperistalsis Syndrome 2 (1); Megacystis-Microcolon-Intestinal Hypoperistalsis Syndrome 3 (1); Megacystis-Microcolon-Intestinal Hypoperistalsis Syndrome 4 (1)
